# negative regulation of lymphocyte migration

Organism: Rattus norvegicus
Source: Gene Ontology annotations
Aspect: biological process
Evidence codes: IBA biological aspect of ancestor; IEA electronic annotation; ISO sequence orthology

Any process that stops, prevents or reduces the frequency, rate or extent of lymphocyte migration.

Genes annotated directly (5):
- Adtrp (androgen-dependent TFPI-regulating protein): involved in, IEA; ISO
- Akt1 (AKT serine/threonine kinase 1): involved in, ISO
- Gcsam (germinal center-associated, signaling and motility): involved in, IBA; IEA; ISO
- Mia3 (MIA SH3 domain ER export factor 3): involved in, ISO
- Wasl (WASP like actin nucleation promoting factor): involved in, ISO

Further genes annotated to more specific terms (11):
- Apod (apolipoprotein D)
- Ccl2 (C-C motif chemokine ligand 2)
- Cd200 (Cd200 molecule)
- Cd200r1 (CD200 receptor 1)
- Cd69 (Cd69 molecule)
- Il27ra (interleukin 27 receptor subunit alpha)
- Klre1 (killer cell lectin like receptor E1)
- Klrk1 (killer cell lectin like receptor K1)
- Lrch1 (leucine rich repeats and calponin homology domain containing 1)
- Padi2 (peptidyl arginine deiminase 2)
- Ripor2 (RHO family interacting cell polarization regulator 2)

Identifier: GO:2000402
Parent terms: is a negative regulation of mononuclear cell migration; is a regulation of lymphocyte migration
Regulates: negatively regulates lymphocyte migration
Child terms with annotated genes: negative regulation of lymphocyte chemotaxis (4); negative regulation of T cell migration (7)
